elastin catabolic process
Homo sapiens, Gene Ontology annotations

The chemical reactions and pathways resulting in the breakdown of elastin. Elastin is a glycoprotein which is randomly coiled and crosslinked to form elastic fibers that are found in connective tissue.

Identifier: GO:0060309
Synonyms: elastin breakdown; elastin catabolism; elastin degradation
Parent terms: is a glycoprotein catabolic process; is a elastin metabolic process
Aspect: biological process
Evidence codes: IDA direct assay; ISS sequence or structural similarity

Genes annotated directly (2):
- CTSL (cathepsin L): involved in, ISS
- MMP12 (matrix metallopeptidase 12): involved in, IDA (occurs in mouth mucosa; has input ELN; negatively regulates endothelial cell-matrix adhesion) PMID:29101312
